Organism: Canis lupus familiaris
Source: Gene Ontology annotations
Aspect: biological process
Evidence codes: IEA electronic annotation

Genes annotated directly (1):
- FUT7 (fucosyltransferase 7): involved in, IEA

Further genes annotated to more specific terms (2):
NOTCH1 APOA1

GO term: regulation of cell adhesion molecule production
Any process that modulates the rate, frequency or extent of cell adhesion molecule production. Cell adhesion molecule production is the appearance of a cell adhesion molecule as a result of its biosynthesis or a decrease in its catabolism.
Identifier: GO:0060353
Parent terms: is a regulation of cellular process
Regulates: regulates cell adhesion molecule production
Child terms with annotated genes: negative regulation of cell adhesion molecule production (2)
